Organism: Homo sapiens
Source: Harmonizome dataset GO Biological Process Annotations 2025
Set type: biological process
Association: gene-biological process associations from curated gene annotations
Measurement: association by literature curation

Genes (17):
- ACTR8 (actin related protein 8)
- POT1 (protection of telomeres 1)
- INO80 (INO80 complex ATPase subunit)
- UCHL5 (ubiquitin C-terminal hydrolase L5)
- NUCKS1 (nuclear casein kinase and cyclin dependent kinase substrate 1)
- INO80D (INO80 complex subunit D)
- ACTL6A (actin like 6A)
- TFPT (TCF3 fusion partner)
- YY1 (YY1 transcription factor)
- RUVBL2 (RuvB like AAA ATPase 2)
- RUVBL1 (RuvB like AAA ATPase 1)
- INO80E (INO80 complex subunit E)
- INO80B (INO80 complex subunit B)
- INO80C (INO80 complex subunit C)
- MCRS1 (microspherule protein 1)
- ACTR5 (actin related protein 5)
- NFRKB (nuclear factor related to kappaB binding protein)

Set: regulation of DNA strand elongation
Any process that modulates the rate, frequency or extent of DNA strand elongation. DNA strand elongation is the DNA metabolic process in which a DNA strand is synthesized by adding nucleotides to the 3' end of an existing DNA stand. (Gene Ontology, GO_0060382)
Link: http://amigo.geneontology.org/amigo/term/GO:0060382
